Organism: Mus musculus
Source: Enrichr library Mouse Gene Atlas
Set type: genes expressed above or below average in a tissue or tissue sample
Resource: http://biogps.org/downloads/

Genes (473):
2210017G18RIK, 2310058N22Rik, 2310076G05Rik, 2610011E03Rik, 2610011I18Rik, 2610316D01Rik, 2810032G03Rik, 2900011L18Rik, 2900012M01Rik, 2900018E21Rik, 2900019E01Rik, 2900046F13Rik, 2900054C01Rik, 2900064F13Rik, 2900072G11Rik, 2900092D14Rik, 2900092N22Rik, 3100002H09Rik, 3110039C02Rik, 3110039M20Rik, 4833428M15Rik, 4933407L21Rik, 5031426D15Rik, 5330425B07Rik, 5330428N10Rik,
5330439K02Rik, 5730407O05Rik, 5730416O20RIK, 5730478J17Rik, 6430597G12RIK, 8030445P17Rik, 9030205G03Rik, 9130022E09, 9130230N09Rik, 9330154F10Rik, 9330156P08Rik, 9330179D12Rik, 9430064K01Rik, 9530059O14Rik, 9630013A20Rik, 9930031P18Rik, A230070E04Rik, A230072C01Rik, A330008L17Rik, A330068G13Rik, A530058O07Rik, A530079E22Rik, A730073F16RIK, A930026I22Rik, AA409368,
Dcc, Abi2, Ablim2, Actr3b, Acvr1c, Adam22, Adamts3, Adcy5, Adgrl3, Adora2a, Adra2c, Ago3, AI593442, AI836737, Ajap1, Akap11, Akap5, Akap9, Alcam, Ank3, Ankrd63, Anks1b, Ano3, Ap1s1, Arel1,
Arf3, Arhgap20, Arhgef9, Arpp19, Arpp21, Asphd2, Atf2, Atp2b1, Atp2b2, Atp8a1, Atxn1, AU041480, AW047730, AW495222, B3galt1, B830032F12, Bag4, Baiap2, BC030500, Bcl11b, Bcr, Braf, C030004M13Rik, C030005K15Rik, C030011L09Rik,
C030013G03Rik, C030045M22Rik, C130090I23Rik, C1qtnf4, C230011H18Rik, C230037E05RIK, C230098O21Rik, C2cd5, C77097, C77609, C78859, C78893, Ca11, Hpca, Cacna2d3, Cacnb2, Cacnb4, Cacng4, Cadm2, Calb1, Caln1, Camk2n1, Camk4, Ccdc112, Ccnh,
Ccni, Cdh8, Cdh9, Cdk17, Cdk5r1, Cdk5r2, Cdk7, Cdr1os, Celf1, Celf2, Cep19, Cerox1, Chn1, Chrm1, Chrm4, Ciart, Clasp2, Clvs1, Cnksr2, Cnot7, Cnr1, Cntnap2, Cops6, Cplx2, Cpne5,
Csmd3, Cspp1, Csrnp3, Ctnnd2, Cttnbp2, Ctxn2, Cyld, Cyp46a1, Cyrib, D230021J17Rik, D330040H18Rik, D430041D05Rik, D5Ertd579e, D930002L09Rik, Dach1, Dclk1, Dcun1d4, Dgkb, Dgki, Dlgap3, Dnajb4, Dock4, Dpf1, Dpm1, Dpy19l3,
Drd1, Drd2, Dtna, Edil3, Elapor2, Elmo1, Elmod1, Eloc, Epha4, Ephb1, Erc2, Extl2, Fam110b, Fam174a, Fam184b, Fat3, Fbll1, Fbxl16, Fbxw8, Fgf14, Fgf3, Flrt3, Foxg1, Foxp1, Foxp2,
Fzd3, Gabarapl2, Gabra4, Gabrd, Gabrg3, Galnt13, Gas7, Gm10421, Gm10699, Gm10796, Gm6556, Gm9925, Gm9930, Gnal, Gnb5, Gng7, Gpm6b, Gpr12, Gpr158, Gpr6, Gpr88, Gprin3, Gria2, Grik2, Grin2b,
Grm3, Grm5, Grm7, Gsg1l, Gsk3b, Gucy1b1, H2az2, Hapstr2, Hecw2, Hey1, Hnrnpd, Homer1, Hras, Hrh3, Hrk, Hs3st4, Id4, Igsf11, Il1rapl1, Inf2, Iqsec1, Itpka, Jcad, Jph3, Kazn,
Kcna4, Kcnab1, Kcnd2, Kcnk2, Kcnq3, Kcnq5, Kcns2, Kcnv1, Kctd1, Kctd16, Kidins220, Klf16, Klhl13, Klhl15, Lhx8, Lin7b, Lingo3, Lmo3, LOC100038746, LOC100502591, LOC100502745, LOC100502835, LOC100503060, LOC100504030, LOC102640985,
LOC552873, Lrp1b, Lrrc4c, Lrrc7, Lrrtm1, Lrrtm2, Lrrtm3, Lrrtm4, Lrtm2, Lsm14b, Lzts3, Macrod2, Mapk1, Marchf4, Mbd2, Lpcat4, Mchr1, Mdga2, Meis2, Mir9-2hg, Mn1, Mpped2, Mrpl35, Mrps33, Mrtfb,
Myt1l, Nalcn, Nat14, Nav3, Ncam2, Nedd4l, Nek2, Neto1, Neto2, Ngef, Nip7, Nkain2, Nlgn1, Npas2, Nrxn1, Nsg2, Ntrk2, Nus1, ODZ2, Omg, Oprk1, P2ry12, Pantr1, Pcdh10, Pcdh11x,
Pcdhb7, Pcp4, Pdcd5-ps, Pde10a, Pde1b, Pde2a, Pde7b, Pde8b, Pdp1, Pdpk1, Penk, Phactr1, Pja2, Plcb1, Plcxd1, Plekha5, Plppr1, Plppr5, Pou3f1, Pou3f3, Pou3f4, Ppp1r16b, Ppp1r1b, Ppp1r7, Ppp1r9a,
Ppp2r2a, Ppp3ca, Ppp3r1, Prelid3a, Ptpn5, Rab3c, Rab40b, Rarb, Rasd2, Rasgef1a, Rasgrp1, Rasl10b, Rbfox1, Rc3h2, Rem2, Rgs20, Rgs4, Rgs7bp, Rgs9, Rhbdl3, Rhobtb2, Ric8b, Rin1, Rit2, Rnf150,
Robo2, Rpgr, Rprd1a, Rps6ka5, Rragd, Rundc1, Rundc3b, Rxrg, Ryr3, S100pbp, Samd12, Scmh1, Scn2a, Scn2b, Scn3a, Scn4b, Scrn1, Sdr39u1, Selenoi, Senp6, Serpina9, Sf3b1, Sfxn4, Sgip1, Sh2d5,
Sh3gl3, Shank3, Shc3, Shisa9, Shroom2, Sik3, Slc24a2, Slc25a14, Slc2a13, Slc32a1, Slc35d3, Slc6a1, Slc8a3, Slco1c1, Slitrk3, Slitrk4, Smpd3, Snhg14, Socs5, Sorcs1, Sox8, Spata2l, Spock3, St8sia3, Stau2,
Stk32a, Stk32c, Strn, Syndig1l, Synpr, Tac1, Tamalin, Taok1, TAZ, Tgfa, Thnsl1, Thsd7a, Tiam2, Tle4, Tmeff2, Tmem121b, Tmem14a, Tmem158, Tmem167, Tmem44, Tnfaip2, Tnik, Tomm70a, Trpc1, Tspyl5,
Tusc3, Ubxn2b, Uchl5, Unc13c, Vti1b, Wdr17, Wdr37, Ylpm1, Ypel2, Ywhaz, Zdhhc14, Zfp2, Zfp239, Zfp354a, Zfp365, Zfp788, Zfp827, Zfyve28, Zik1, Zmym2, Znrf1, Zswim5, Zswim6

Set: dorsal striatum
